# P3.aa

Organism: Caenorhabditis elegans
Source: WormBase anatomy annotations

post-embryonic cell of pedigree P3.aa

Genes expressed here (1):
- pag-3 (Zinc finger protein GFI1 homolog pag-3): WBPaper00005229

Identifier: WBbt:0007240
Parent terms: is a post-embryonic cell
